response to organonitrogen compound
Mus musculus, miEAA, miRPathDB GO Biological process mature

microRNAs (5):
mmu-miR-463-3p, mmu-miR-151-3p, mmu-miR-378b, mmu-miR-27a-5p, mmu-miR-206-3p
